Organism: Drosophila melanogaster
Source: Gene Ontology annotations
Aspect: molecular function
Evidence codes: IBA biological aspect of ancestor; IDA direct assay; IEA electronic annotation; ISS sequence or structural similarity; TAS traceable author statement

Genes annotated directly (2):
- O-fut2 (O-fucosyltransferase 2): enables, TAS PMID:11698403; IDA PMID:16464857; IEA; IBA
- O-fut1 (O-fucosyltransferase 1): enables, IDA PMID:12526814; IEA; ISS PMID:11524432

GO term: peptide-O-fucosyltransferase activity
Catalysis of the transfer of an alpha-L-fucosyl residue from GDP-beta-L-fucose to the serine hydroxy group of a protein acceptor.
Identifier: GO:0046922
Parent terms: is a fucosyltransferase activity; is a catalytic activity, acting on a protein
